Relations of Homo sapiens USP17L27 in curated interaction databases, through Pathway Commons

USP17L27 interacts with ADAMTS1 (IntAct) [PMID 19615732]; BTF3 (IntAct) [PMID 19615732]; LGMN (IntAct) [PMID 19615732]; NACA4P (IntAct) [PMID 19615732]; UCHL1 (BioGRID) [PMID 32120844]; USP17L2 (IntAct) [PMID 19615732]; USP17L7 (IntAct) [PMID 19615732].